PMC4496176-oncotarget-06-8687-s002.xls-breast down-regulated-Unnamed 119
Homo sapiens, Enrichr library Rummagene signatures

Study: PMC4496176
Set type: gene sets mined from supplementary tables of open-access papers
Resource: https://rummagene.com/

Labelled down (120):
- APAF1 (apoptotic peptidase activating factor 1)
- ATP5F1A (ATP synthase F1 subunit alpha)
- ATP5F1B (ATP synthase F1 subunit beta)
- ATP5F1C (ATP synthase F1 subunit gamma)
- ATP5F1D (ATP synthase F1 subunit delta)
- ATP5F1E (ATP synthase F1 subunit epsilon)
- ATP5F1EP2 (ATP synthase F1 subunit epsilon pseudogene 2)
- ATP5MC1 (ATP synthase membrane subunit c locus 1)
- ATP5MC2 (ATP synthase membrane subunit c locus 2)
- ATP5MC3 (ATP synthase membrane subunit c locus 3)
- ATP5PB (ATP synthase peripheral stalk-membrane subunit b)
- ATP5PD (ATP synthase peripheral stalk subunit d)
- ATP5PF (ATP synthase peripheral stalk subunit F6)
- ATP5PO (ATP synthase peripheral stalk subunit OSCP)
- CASP3 (caspase 3)
- CASP9 (caspase 9)
- COX4I1 (cytochrome c oxidase subunit 4I1)
- COX4I2 (cytochrome c oxidase subunit 4I2)
- COX5A (cytochrome c oxidase subunit 5A)
- COX5B (cytochrome c oxidase subunit 5B)
- COX6A1 (cytochrome c oxidase subunit 6A1)
- COX6A2 (cytochrome c oxidase subunit 6A2)
- COX6B1 (cytochrome c oxidase subunit 6B1)
- COX6B2 (cytochrome c oxidase subunit 6B2)
- COX6C (cytochrome c oxidase subunit 6C)
- COX7A1 (cytochrome c oxidase subunit 7A1)
- COX7A2 (cytochrome c oxidase subunit 7A2)
- COX7A2L (cytochrome c oxidase subunit 7A2 like)
- COX7A2P2 (cytochrome c oxidase subunit 7A2 pseudogene 2)
- COX7B (cytochrome c oxidase subunit 7B)
- COX7B2 (cytochrome c oxidase subunit 7B2)
- COX7C (cytochrome c oxidase subunit 7C)
- COX8A (cytochrome c oxidase subunit 8A)
- COX8C (cytochrome c oxidase subunit 8C)
- COXFA4 (cytochrome c oxidase associated subunit FA4)
- COXFA4L2 (cytochrome c oxidase hypoxia associated subunit FA4L2)
- CYC1 (cytochrome c1)
- CYCS (cytochrome c, somatic)
- GPR37 (G protein-coupled receptor 37)
- HTRA2 (HtrA serine peptidase 2)
- LRRK2 (leucine rich repeat kinase 2)
- MT-ATP6 (mitochondrially encoded ATP synthase 6)
- MT-CO1 (mitochondrially encoded cytochrome c oxidase I)
- MT-CO2 (mitochondrially encoded cytochrome c oxidase II)
- MT-CO3 (mitochondrially encoded cytochrome c oxidase III)
- MT-ND2 (mitochondrially encoded NADH dehydrogenase 2)
- MT-ND6 (mitochondrially encoded NADH dehydrogenase 6)
- NDUFA1 (NADH:ubiquinone oxidoreductase subunit A1)
- NDUFA10 (NADH:ubiquinone oxidoreductase subunit A10)
- NDUFA11 (NADH:ubiquinone oxidoreductase subunit A11)
- NDUFA12 (NADH:ubiquinone oxidoreductase subunit A12)
- NDUFA13 (NADH:ubiquinone oxidoreductase subunit A13)
- NDUFA2 (NADH:ubiquinone oxidoreductase subunit A2)
- NDUFA3 (NADH:ubiquinone oxidoreductase subunit A3)
- NDUFA5 (NADH:ubiquinone oxidoreductase subunit A5)
- NDUFA6 (NADH:ubiquinone oxidoreductase subunit A6)
- NDUFA7 (NADH:ubiquinone oxidoreductase subunit A7)
- NDUFA8 (NADH:ubiquinone oxidoreductase subunit A8)
- NDUFA9 (NADH:ubiquinone oxidoreductase subunit A9)
- NDUFAB1 (NADH:ubiquinone oxidoreductase subunit AB1)
- NDUFB1 (NADH:ubiquinone oxidoreductase subunit B1)
- NDUFB10 (NADH:ubiquinone oxidoreductase subunit B10)
- NDUFB11 (NADH:ubiquinone oxidoreductase subunit B11)
- NDUFB2 (NADH:ubiquinone oxidoreductase subunit B2)
- NDUFB3 (NADH:ubiquinone oxidoreductase subunit B3)
- NDUFB4 (NADH:ubiquinone oxidoreductase subunit B4)
- NDUFB5 (NADH:ubiquinone oxidoreductase subunit B5)
- NDUFB6 (NADH:ubiquinone oxidoreductase subunit B6)
- NDUFB7 (NADH:ubiquinone oxidoreductase subunit B7)
- NDUFB8 (NADH:ubiquinone oxidoreductase subunit B8)
- NDUFB9 (NADH:ubiquinone oxidoreductase subunit B9)
- NDUFC1 (NADH:ubiquinone oxidoreductase subunit C1)
- NDUFS1 (NADH:ubiquinone oxidoreductase core subunit S1)
- NDUFS2 (NADH:ubiquinone oxidoreductase core subunit S2)
- NDUFS3 (NADH:ubiquinone oxidoreductase core subunit S3)
- NDUFS4 (NADH:ubiquinone oxidoreductase subunit S4)
- NDUFS6 (NADH:ubiquinone oxidoreductase subunit S6)
- NDUFS7 (NADH:ubiquinone oxidoreductase core subunit S7)
- NDUFV1 (NADH:ubiquinone oxidoreductase core subunit V1)
- NDUFV2 (NADH:ubiquinone oxidoreductase core subunit V2)
- NDUFV3 (NADH:ubiquinone oxidoreductase subunit V3)
- PARK7 (Parkinsonism associated deglycase)
- PINK1 (PTEN induced kinase 1)
- PPID (peptidylprolyl isomerase D)
- PRKN (parkin RBR E3 ubiquitin protein ligase)
- SDHA (succinate dehydrogenase complex flavoprotein subunit A)
- SDHB (succinate dehydrogenase complex iron sulfur subunit B)
- SDHC (succinate dehydrogenase complex subunit C)
- SDHD (succinate dehydrogenase complex subunit D)
- SLC18A1 (solute carrier family 18 member A1)
- SLC18A2 (solute carrier family 18 member A2)
- SLC25A31 (solute carrier family 25 member 31)
- SLC25A4 (solute carrier family 25 member 4)
- SLC25A5 (solute carrier family 25 member 5)
- SLC6A3 (solute carrier family 6 member 3)
- SNCA (synuclein alpha)
- SNCAIP (synuclein alpha interacting protein)
- TH (tyrosine hydroxylase)
- UBA1 (ubiquitin like modifier activating enzyme 1)
- UBA7 (ubiquitin like modifier activating enzyme 7)
- UBB (ubiquitin B)
- UBE2G1 (ubiquitin conjugating enzyme E2 G1)
- UBE2G2 (ubiquitin conjugating enzyme E2 G2)
- UBE2J1 (ubiquitin conjugating enzyme E2 J1)
- UBE2J2 (ubiquitin conjugating enzyme E2 J2)
- UBE2L3 (ubiquitin conjugating enzyme E2 L3)
- UBE2L5 (ubiquitin conjugating enzyme E2 L5)
- UBE2L6 (ubiquitin conjugating enzyme E2 L6)
- UCHL1 (ubiquitin C-terminal hydrolase L1)
- UQCR10 (ubiquinol-cytochrome c reductase, complex III subunit X)
- UQCR11 (ubiquinol-cytochrome c reductase, complex III subunit XI)
- UQCRB (ubiquinol-cytochrome c reductase binding protein)
- UQCRC1 (ubiquinol-cytochrome c reductase core protein 1)
- UQCRC2 (ubiquinol-cytochrome c reductase core protein 2)
- UQCRFS1 (ubiquinol-cytochrome c reductase, Rieske iron-sulfur polypeptide 1)
- UQCRFS1P1 (ubiquinol-cytochrome c reductase, Rieske iron-sulfur polypeptide 1 pseudogene 1)
- UQCRQ (ubiquinol-cytochrome c reductase complex III subunit VII)
- VDAC1 (voltage dependent anion channel 1)
- VDAC2 (voltage dependent anion channel 2)
- VDAC3 (voltage dependent anion channel 3)
